Curated Gene Ontology annotations of one organism
Evidence codes: IDA direct assay; IPI physical interaction

host cell plasma membrane (cellular component, GO:0020002)
- MP (Movement protein): located in, IDA PMID:28258211

host cytoskeleton (cellular component, GO:0044163)
- MP: located in, IDA PMID:12913144

double-stranded DNA binding (molecular function, GO:0003690)
- MP: enables, IDA PMID:17965274

identical protein binding (molecular function, GO:0042802)
- CP (Capsid protein): enables, IPI with UniProtKB:P69687 PMID:21586634; enables, IPI with UniProtKB:P69687 PMID:2769760

protein binding (molecular function, GO:0005515)
- P03586 (Replicase large subunit): enables, IPI with UniProtKB:A0A1S3YCW2; enables, IPI with UniProtKB:Q75WV4 PMID:17298188; enables, IPI with UniProtKB:B2C7Y6 (occurs in nucleus; occurs in chloroplast; occurs in cytoplasm) PMID:18267075
- MP: enables, IPI with UniProtKB:Q71BG9 PMID:28258211; enables, IPI with UniProtKB:A0A1S3X835 PMID:17965274; enables, IPI with UniProtKB:A0A1S3X835 PMID:12913144

Organism: Tobacco mosaic virus (vulgare)
